TG(20:2n6/20:5(5Z,8Z,11Z,14Z,17Z)/o-18:0)
Homo sapiens, Harmonizome dataset HMDB Metabolites of Enzymes

Link: http://www.hmdb.ca/metabolites/HMDB53614
Set type: metabolite
Association: protein-metabolite associations by manual literature curation
Measurement: association by literature curation

Genes (34):
APOA1 APOA4 APOA5 APOB APOC3 APOE CD36 CEL CES1 CETP CPT1A CPT1B CPT2 DGAT1 DGAT2 LIPA LIPC LIPE LIPF LIPG LPL MGLL MOGAT1 MOGAT2 MOGAT3
MTTP P4HB PLB1 PNLIP PNLIPRP1 PNLIPRP2 PNPLA3 PNPLA4 SLC27A1
